Organism: Mus musculus
Source: miEAA, NPInter mature

microRNAs (2):
mmu-miR-205-5p, mmu-miR-6240

microRNA set: Abcd1
